Set: PMC7471622-mmc5.xlsx-down Wih Age NB adult-Unnamed 1
Species: Homo sapiens
Database: Enrichr library Rummagene signatures
Study: PMC7471622
Set type: gene sets mined from supplementary tables of open-access papers
Resource: https://rummagene.com/

Labelled down (61):
CAV1 COL1A2 EHD1 INSR PLD3 ADAM17 NR5A2 GBP2 RELB ITGB1 WNT5A CXCL5 CLEC11A PMAIP1 TNC NME1 COL16A1 CXCL6 PSME2 ACTA2 THBS2 BIRC3 EGFR RHOB GBP3
CXCL2 SERPINB8 TAGLN CCND2 LAMB3 IFIT3 EXT1 NFKBIA CTSS CXCL3 GBP1 RPS13 PLAU CXCL1 LAMC2 MGST1 MVP CLU JUNB TM4SF1 CTTN MARCKSL1 DBI SOD2 TNFRSF11B
GADD45G TAPBP ELF3 NFKB2 PTGS2 TNFAIP2 ITGA5 JAG1 TNFAIP3 ADCY5 LGALS3
